OVCAR433
Homo sapiens, Harmonizome dataset Klijn et al., Nat. Biotechnol., 2015 Cell Line Gene Expression Profiles

Human epithelial ovarian cancer cell line. (BRENDA Tissue and Enzyme Source Ontology, BTO_0002566)

Set type: cell line
Association: gene-cell line associations by differential expression of gene across cell lines
Measurement: gene expression by RNA-seq

High expression (440):
PDLIM2, MAP7D1, ZNF853, QTRT2, PLCXD2, MB21D2, PHLDB2, SORBS3, CDH4, PLK3, NAA50, PSMD2, MIR3661, ATG3, GTPBP8, ZNF496, RAB43, SUCO, CCDC85B, RMP64, C1orf122, TRAPPC3, AFAP1L1, SCAF1, CLTB,
KPNA6, DDX47, FLJ23867, PXN-AS1, AVEN, ADPRS, DNAAF19, MARK4, OSR2, RPS6KA4, WWC1, SOX7, MYH16, ADGRB2, FZD2, BCAR3, FAF1, UNC13D, LOC100129046, ARK2N, CENPB, MRPS15, LOC100128130, R3HCC1, QSOX1,
EEFSEC, TUFT1, LOC654342, PMEPA1, NOC4L, CCDC85C, KIRREL3, CCNJL, LRRC41, PFDN1, ANXA2P2, STK3, TGM2, TENT5B, ADAM19, DPYD, CAND2, XYLT2, GALNT10, SNORD95, SSC4D, UBTD1, OXTR, ZNF282, FJX1,
EIF3IP1, ELOVL1, LRRC59, CCN1, BLZF1, NDST1, ALDH1A3, UMPS, NMT1, NPB, PLK2, MAEA, H3-5, MAST2, LSM10, ANPEP, MZT2B, RAB5IF, MRPL37, PPP2CA, TNFSF12, TTC4, EHD1, CAST, TSPAN17,
EIF4G1, PPP1R13L, ORAI1, TGIF2-RAB5IF, MROH7-TTC4, FBXW5, ABCF3, DDAH1, SAC3D1, FRMD5, NDUFS4, TMEM39B, AFAP1, GBP3, DIAPH3, ANXA2, ACAD9, ALYREF, ELF4, PHF19, ALCAM, SEMA7A, TRIM47, EVA1B, SEPTIN8,
ZNF148, ENC1, MID1, TJP2, IER5, DRC12, PDLIM7, IL17RD, USP13, GUK1, CAPN2, AMOTL2, FBLIM1, FURIN, ACKR2, YRDC, SF3B4, PROSER2, CASKIN2, GMEB2, ENG, SMPD4, ETNK2, NPLOC4, SLC44A2,
PEF1, NCOR2, RHOC, ITGA2, SLC41A1, AXL, LOC100294362, SNX24, TOR4A, ARL4C, F3, TCF19, LCTL, RMDN3, MBOAT7, ZNF639, TADA2B, ATP6V1A, VANGL1, SUMO3, JMJD4, HMOX2, MESP1, ARPC5L, UBE2D2,
TEX2, FLNC, LITATS1, AP2M1, ARAP3, ZNF185, SRP68, SLIT2, THBS1, MYEOV, OAF, DIAPH1, NAT1, PCYT1A, LAMB3, CLCF1, POLR1G, PSMF1, ITGA3, ACP7, SNIP1, TMEM185B, ANXA3, SIPA1L3, KCTD10,
TRIM11, MRPL38, ADAM15, CCNQ, PXN, KLC3, DRAP1, PSMB2, ITGB8, FHL3, SMURF2, LOC100130093, LOC100128105, NKX3-1, PPP1R14B, TUBA1C, TSPYL1, RAP1GDS1, DMAP1, CHMP6, ADAM8, CIMIP2A, PHLDA3, PRKAG2, CDC42EP1,
KRT7, LOC100130331, ZNF367, C19orf47, SCARF2, TANC2, SMIM12, NR2F2, MSX1, PPP1R37, ABLIM3, EFEMP2, THAP4, ZNF574, DNAJC5, FAM167A, ZNF175, RNF213, WNT3, TLCD3A, ZMAT2, BTBD6, CANT1, OAZ3, PPARD,
CTPS1, PAWR, GPS1, JUN, S100A16, TFPT, PRPF31, ARHGAP10, COL4A2, CTBP1-AS, RPTOR, GGN, FES, DMTN, CATSPERH, ANKRD9, EXO5, STK35, PELO, SLX9, BAHD1, CALM2, EGLN2, CUEDC1, UBA6,
PRELID1, CENPL, MIR636, UBE2S, TMEM25, EXTL3, CAP1, EPHA2, ADAMTS6, PRCC, EBNA1BP2, NDUFC2-KCTD14, PPP2R3A, FBXO2, EPHB2, PNPO, C8orf58, HYI, SPRED3, DSE, CSNK1A1, CD274, MUC4, PCDH1, MICALL1,
GATA3, RASAL2, EHD4, TUBB4B, SLC26A2, MECOM, LAMC2, GTF2F2, SEC61A1, MIR3605, IL17D, TMEM121, TJP1, ACTL6A, FN3KRP, VCF1, TMEM160, HNRNPAB, LAMA3, KCMF1, ZNF702P, COMMD7, HGS, CLIP4, ETF1,
BCL2L1, ZNF628, YWHAH-AS1, FIZ1, DHX29, BAIAP2, COPS9, HBEGF, BAD, MYO1B, SOX9, RIPOR1, TK1, SMYD2, TRIM8, ZNF114, NAA20, NOTCH2, RAB35, FAM111A, TMEM54, AGPAT3, PDGFC, LTBP2, RND2,
H3-3B, UAP1, AP2S1, RIN2, LINC02901, CPEB4, HDAC7, DUSP7, C1orf50, PURA, UHMK1, CNN3, GIPC1, DLG1, ARHGEF28, PAX8, TTC7A, ADCY3, NOCT, SIVA1, SLC2A4RG, SSNA1, COTL1, CCND1, HACD2,
MRPL55, MRPL9, TGFA, SNAP47, TACO1, NOL6, OCIAD2, SYS1, POMGNT1, GPRC5A, ZFYVE9, STK40, CDCA8, PROSER2-AS1, GRWD1, ARFRP1, SH2D4A, ZNF362, MOB3B, MSANTD3, TTPAL, ECHDC2, NECTIN2, ZNF703, CDC42EP3,
SLC45A3, GPR161, PTRH1, TAP2, URB2, OSCAR, RUNX1, PIP5K1A, EIF5A2, DNAJB6, TAS1R3, MZT2A, MRPL12, PHAX, DLG1-AS1, ERCC2, PTPRF, FOSL1, SOX15, FOXO3, LETM2, EOLA2, TNK2-AS1, RASAL2-AS1, ASAP2,
CBR3, TINAGL1, SLC2A1, EIF3I, KPNA2, UBAP1, ANKRD52, CRYBG2, FBXL14, PDGFB, BAX, CDC20, NDUFC2, TMEM203, EIF4H

Low expression (874):
ZBTB7A EZH1 PAN2 MASP2 PDCD4-AS1 CROCCP2 PIAS4 OGT LINC01004 EBLN2 SMPD3 NPPA-AS1 MTRNR2L2 PMS2CL MT-TG MSH5-SAPCD1 MIR4517 MSH5 GPM6B MYH3 SNORA4 INE1 PARGP1 CRYGS RMND1
RAPSN WSB1 R3HCC1L FUT2BP SNORD97 ARID4A CACNB2 CLCN6 TTLL3 NSUN6 PEBP1 REM2 TMEM253 LETMD1 MIR570HG C1orf220 HP1BP3 PGK1 NF1 HNRNPH2 TAF1 PDXDC2P PRPF39 SNORA9 DNHD1
TIMM23B CES2 ABCA15P THOC6 NOXRED1 RNR2 LOC100506472 LGALS4 SLC9A5 SNORD99 IFNGR1 GUSBP11 CCNB1IP1 HSF4 RPL36A-HNRNPH2 MATCAP1 LOC100131564 DHFR2 PDE4C ESR2 MT-TH PHF7 SYCE2 MIR637 NPIPB5
LOC100507501 ACAD10 MIR186 MT-TT SLC26A6 NPIPA2 NEMF ZNF397 LINC00339 KDM3A CCDC78 FAM186B PLEKHG4 TMEM88 SIRAL2 SNORD52 PPP1R3E MT-TS2 CELSR3 SAPCD1 LOC100289098 SELENOO ENO3 SNORA5B GNE
TMEM145 PKDREJ KCNJ13 LOC100128077 CFAP418 MIR1254-1 IGBP1 LINC00174 LINC00652 CHURC1 PRSS53 PROCA1 MT-TL2 ZNF674-AS1 TTC17 FLJ21408 PRR14 SNORD74 GTPBP2 LSMEM1 DMTF1 SCARNA17 SNORD37 LOC440434 RAPGEFL1
KCNAB3 CFL1P1 LOC100287497 SNORD18C SHPRH SNORD69 AK7 LOC100507557 YJU2B MCTS2 ANKS3 MST1 ZBTB1 AHSA2P MALAT1 KLHL28 ESCO1 ZNF589 COG7 SNORA63 VHL LINC00921 XPC SEPTIN7P2 CHD5
TMEM198B SYNGAP1 ZBED5 HDAC5 POLR1HASP LOC338667 VMO1 RPL32P3 AGAP6 CAPN3 SNORD58C LOC100505951 PCMTD2 MIR4712 KAT6B PABPN1 PLA2G6 LYL1 NKTR NARF-IT1 ITGB1BP2 VEGFA SNORA41 LRRC27 SLC35E2B
BCL2L2-PABPN1 TTC32 SNX1 C16orf86 MATN1 EGFL8 AKAP8L DCAF16 OVGP1 MIR647 LOC283693 ITGAL PHF21A GPR35 LOC100134822 LINC00115 RSPH4A CACNA1A MIR548D1 LOC100130428 ATP6AP1L TTC3 IST1 UBAP1L LRP5L
ZNF37BP DENND4A C19orf38 ZNF436-AS1 SNORA21 SNORD65 ZNF638-IT1 MIR17HG CBLB LOC100507554 MIR548AA1 MIR7-1 MED1 GNG3 CROCCP3 SNORA71B MNT BORCS8 AMT PDCD4 KIAA0586 BCOR PNRC1 LOC100133039 TRIM4
GRIN3A KIDINS220 AHI1 BTAF1 LOC100506127 WDR88 RBM4B ZBED5-AS1 RAD51-AS1 SRSF5 GGA1 MIR4258 TMEM254 NPIPB11 STK38L RHBDL1 KCTD13 PHF14 AURKAP1 RGL4 LOC284023 TMEM260 SNHG20 KCNIP2 LOC100653061
MLLT6 ERVK13-1 OGA CEP95 RASD2 CLDN15 LOC100270804 ANKRD10-IT1 ANKRD36 NEIL1 NR4A2 DLL4 LOC100133331 PTCD3 HCN3 TMEM168 TMUB2 SMC1B PKLR KRI1 KDM6B PODNL1 TSPYL2 GOLGA8B SPG7
ANKRD12 MMUT DZIP3 LAT KMT2E SEC31B VTN BORCS8-MEF2B KLHDC2 SNORD59A MT-TN TOP2B UBN2 LOC642236 MATN1-AS1 ATP7A CLK1 TOMM70 MT-TR LTBP4 SOS2 ZDHHC11B MSH4 HNRNPR PCSK4
LINC01311 SCARNA12 MXI1 KLHL24 MARF1 COX7B LOC100507462 GRIPAP1 ZNF41 DDC TTC28-AS1 SPIN2A HNRNPA3P1 DDIT4 CUTALP CCNI2 UNC13A C8orf44 NDUFAF7 UQCRC2 RPS28 CDNF MT-ND4L MSS51 RAB2B
BBIP1 PHKG1 JMJD1C ATP8A1 MTRNR2L1 CCNL2 DEPDC5 SCNN1D SNORD28 DNAH1 NBR2 MYO1F BCLAF3 GOLGA8A DNAH6 LOC100130357 SMC3 AOC3 MYO1G SNORD18B NME9 TPP1 C2orf92 MLLT10 LRRC74BNL
P4HA1 CPT1B RPS6KA3 SPATA25 SNORD4B STXBP5L METTL17 NSUN3 SLC25A45 ATRX THOC2 MYH7B LOC100130157 RSRP1 LOC100289511 RIOX2 KRABD5 LOC100505620 SLC67A1 IFT20 THTPA LOC100131691 SPDYE1 SYF2 SNORD73A
SPON2 NEK8 TLR9 C22orf46P SDR39U1 OCLM SNORD1C LOC100506276 CDH26 CEP83 LINC00910 CROCC LINC01126 IKZF4 TMEM143 KRABD2 KHNYN SNORD14A DMAC2L MYO15A ZNF714 ARR3 CCNL1 PARN P2RX6
GLT8D1 C1QTNF12 MTRNR2L8 TTC14 PLIN2 ITPR1 FBXL9P SNORD87 LOC644656 MOSPD2 CHKB-CPT1B CYP2R1 PILRB SBSPON MC1R PDHA1 FBXL8 SYNE4 TRPV1 WDR59 ASCC1 ENTPD1 PER1 ZNF213-AS1 LOC554206
LOC284009 RBL2 APEX1 SRP54 RIPOR3 DYNC2I1 TPSG1 INCA1 RPGR SRP14-DT SRP54-AS1 LENG8 NF2 GLI4 BMS1P4 PPP1R8 TRAK1 LOC100507577 TIA1 C20orf96 SERPINF1 METTL3 HDAC8 OTUD5 CIDEC
LOC100130219 CSAD EOLA1-DT MCEE EIF4G3 IL18BP ENKUR PILRA GMPR2 MSL1 SNORA60 SNORD63 PSMD5 RBM41 TRIM66 ZNF436 SNORD56 MT-CO1 PABPC1L CSPP1 LOC100507131 RPL23AP64 ATG16L2 LUC7L3 SNORA24
CEP192 SNORA25 ATP6V0A1 SIAH1 SKOR1 CCDC66 ZNF182 RDH11 C12orf76 UBTF GMEB1 ETFRF1 TSSK4 MIR3934 LYPLAL1 PKD1P1 SNORD59B ACLY GATD1 SNORD12 PPM1A CATSPER2 ITIH4 SERINC4 HILPDA
SNORD29 SNHG12 DNAJC7 SYCP2 PAXBP1 TUBGCP6 CYP2D7 MGC15705 FAM167B PHOSPHO2 SPIRE2 SIX1 PNISR PSMA3-AS1 R3HDM2 TMEM220 ZGLP1 NSRP1 MIR210HG TIMM10B EXOC5 SCFD1 TBC1D3 CHEK2 SNORA69
MYH11 GOLGB1 PHAF1 ATF2 PAXBP1-AS1 NOTCH4 SLC35E2A LOC100507599 LOC100506379 ZSCAN32 SOCS4 NFATC2IP TMEM209 NBR1 USP54 ZNF692 THSD1P1 DOC2A CCNJ NT5C3A ZNHIT3 WDR27 PIP4P1 AP5M1 ZBTB48
STPG3-AS1 DLEU2L LHX4-AS1 CHRNA10 STPG4 AFG3L1P AARS1 ZNF267 ATM ZNF830 TRIM52 SNORD102 ADHFE1 LOC440028 NONO SNORA17B ANKMY2 CCDC77 PJVK OXA1L TNFRSF18 NAPG GGH CCT6B CCDC174
RPA2 FKBP11 LINC01089 TNKS2 FAM20A PDCD6IP MED18 TAS2R19 TSC2 OARD1 LOC286367 LOC100505771 LOC155060 CATSPERE CUTC ECH1 RBBP6 FBXL20 ZNF791 ABHD14B ZNF500 SNORA61 MT-TL1 NDUFV3 CCDC150
SNHG1 HERC2P2 CNN1 DDIT3 BECN1 CCDC57 HESX1 HPD IQCB1 PRORSD1P PLA2G4B ZDHHC6 ZNF518A PNPLA7 RETREG3 POLI LINC01000 EFCAB13 PPIL4 HIRIP3 TMEM150A ACIN1 CRLF3 PHF12 GPR146
ZRANB3 IPMK C2CD5 BICRAL FOXH1 RBM3 SLC7A6 NCR3LG1 LOC100507395 LINC01176 TAF1L LY6G5B HCG18 KCNIP2-AS1 EAPP TNRC6B LIN7C TINCR API5 CCR10 PDP2 NAA16 GIGYF1 EIF3J-DT DDHD1
RHBDD3 MAPK1IP1L GCFC2 PPM1L ABCB7 MED24 SLC7A6OS VPS41 LINC00342 IZUMO4 WDR48 ZBTB32 CARF MT-ND5 TAS2R68P FLJ37201 TADA3 PMPCB ALAD MADD PUS10 LOC645405 POLR3GL NAA80 PHF8
INTS6-AS1 GLA PEX7 SNORA13 EDC4 FAM227A ADAMTS13 ZNF513 RTBDN PIGN CRYBG3 ALDH18A1 SLC38A2 PRP4K ZNF276 TRMU PVRIG SS18L1 ARMCX5 KCNQ4 QPCTL LOC729737 ZNF81 CHCHD2 YIPF6
ATG14 TCAIM LMBRD1 CFP PPIP5K1 TGDS SPEN-AS1 LSM8 DYNLT2 GNL3L ATP13A1 ORAI3 SNORD60 CCAR1 APOOL SDHAF3 SNORA52 RAD52 PGGHG AMY2B MYADML2 PPP3CB PGAP1 TINF2 SNORD49A
IFT140 PKD1 MAT2A BFAR GABARAP ULK4 UMAD1 TFR2 ZNF564 SREBF2 ZNF587 C14orf119 BAZ1A RAD51B ANKRD36C CASP9 CCT6A2P PROX2 BBS2 CABIN1 ENOSF1 SMPD5 CRBN TXNL4B PROZ
MIR3916 MTSS1 FOXO4 ZNF708 CTAGE7P TADA2A LYG1 ERV3-1 COG4 GGT1 TTC21A DECR2 WDR19 ACVR2B-AS1 XPNPEP3 PAXIP1-AS2 MIR25 SNED1 ASB16 TFCP2 MIR4680 SMG1 SNORD58A SNAI3-AS1 ZNF337
ZC3H6 PIWIL4 SNORA57 RSRC2 ANKRD23 VAMP1 ANAPC16 TOLLIP-DT NPIPB3 MIAT IP6K2 SNORD27 COX15 SRPK3 ZDHHC4 EPM2AIP1 SCARNA10 ATF7 HAGHL NDST2 ULK3 SNORA1 SERGEF CNTRL INSIG1
ID2-AS1 CWC25 LAGE3P1 SEC23IP PHF10 RBM6 DRC9 CENPT CYB5D2 C6orf163 FAM86B3P LINC00999 MUM1 MRPS25 FMO4 ZNF557 CARMIL3 ZNF3 GSDMB ZNF653 GPT TMEM135 SNORA17A FAM149B1 CD47
LINC01278 DHX8 GON7 GABPB2 SLC25A16 ZNF451 FNBP4 OSGEP CKAP5 SCART1 LOC644794 APOC1 PIGV ZNF248 ENY2 SOD2 CCDC154 HMGXB4 CFAP70 TANGO6 GP1BA ZNF700 CLPX PIGP NEAT1
TPCN1 LINC03040 LINC00265 PTPN7 RRAGB CHKB GPD1 ZBTB25 LOC100506282 SNORD4A ALDOC KNTC1 HDAC6 GNL3 VMA22 SNORD19B IMPA1 KLHL15 FGD5-AS1 PCBP1-AS1 TK2 MAP3K15 SREBF1 USE1
